# homoserine O-acetyltransferase activity

Organism: Candida albicans SC5314
Source: Gene Ontology annotations
Aspect: molecular function
Evidence codes: IBA biological aspect of ancestor; IDA direct assay

Catalysis of the reaction: L-homoserine + acetyl-CoA = O-acetyl-L-homoserine + CoA.

Genes annotated directly (1):
- MET2 (homoserine O-acetyltransferase): enables, IDA PMID:35887110; IBA

Identifier: GO:0004414
Parent terms: is a O-acetyltransferase activity
